# positive regulation of cellular metabolic process

Organism: Mus musculus
Source: miEAA, miRPathDB GO Biological process mature

microRNAs (6):
mmu-miR-133b-3p, mmu-miR-1932, mmu-miR-1960, mmu-miR-206-3p, mmu-miR-450a-5p, mmu-miR-654-5p
